monoatomic ion homeostasis
Rattus norvegicus, Gene Ontology annotations

Any process involved in the maintenance of an internal steady state of monoatomic ions within an organism or cell. Monatomic ions (also called simple ions) are ions consisting of exactly one atom.

Identifier: GO:0050801
Parent terms: is a chemical homeostasis
Child terms with annotated genes: intracellular monoatomic ion homeostasis (476); monoatomic cation homeostasis (551); monoatomic anion homeostasis (20)
Aspect: biological process
Further genes annotated only to more specific terms: 553
Evidence codes: IBA biological aspect of ancestor; IEA electronic annotation; IEP expression pattern; ISO sequence orthology; ISS sequence or structural similarity

Genes annotated directly (8):
- Crh (corticotropin releasing hormone): involved in, IEP PMID:21539900
- Klhl3 (kelch-like family member 3): involved in, ISS; IBA; ISO
- Slc4a11 (solute carrier family 4 member 11): involved in, IBA; IEA; ISO
- Umod (uromodulin): involved in, ISO
- Wnk1 (WNK lysine deficient protein kinase 1): involved in, IBA
- Wnk2 (WNK lysine deficient protein kinase 2): involved in, ISO
- Wnk3 (WNK lysine deficient protein kinase 3): involved in, IBA; IEA; ISO
- Wnk4 (WNK lysine deficient protein kinase 4): involved in, ISS; IBA; IEA; ISO

Genes annotated directly: acts upstream of or within, ISO (4):
- Dbndd2 (dysbindin domain containing 2)
- Epb42 (erythrocyte membrane protein band 4.2)
- Cyp11b3 (cytochrome P450, family 11, subfamily b, polypeptide 3)
- Stk39 (serine threonine kinase 39)
